Transcription factor: ZNF3 (zinc finger protein 3)
Species: Homo sapiens
Database: ChEA3 tissue library, heart
Content: genes co-expressed with the factor in samples of this tissue

Co-expressed genes (300):
ZNF101, MAPKAPK5, SCAF8, ZNF430, ZMYND8, ZNF268, ZNF7, TLK2, C12orf43, GPALPP1, GON4L, ZNF207, ECD, ZNF426, HINFP, PAXIP1, TADA2A, SUDS3, MED28, SECISBP2, UMPS, ZKSCAN3, MAP3K4, CHAF1B, ZSCAN29,
ZBTB8B, RAD54L2, KIN, SLC4A8, ZSCAN25, SYNRG, CEP89, EMC3-AS1, METTL2A, POLR2D, UTP20, ARID2, MRPL42, CSPP1, ZNF788P, ZFP82, ZNF714, ZNF195, SMAD2, PRPF38A, ZNF557, UBR5, GTF3C3, RNFT2, CELF1,
USP8, NOL9, CHD8, ZNF551, ZKSCAN5, RBM12, ZNF669, ANKRD17, GMPS, ZNF708, SETD2, BMPR1A, GEMIN5, DDX52, ZNF318, MITD1, MYO19, AGO1, RBM26, TTF2, TUBGCP4, ZNF431, TRAPPC2, NVL, ZNF445,
TCERG1, HAP1, XRN2, S100PBP, ICE2, CENPC, ALG9, SIN3A, BCAS4, BAZ1B, ZNF226, NUP50, HAUS6, MAGI3, STRBP, IPO9, ZBTB8A, CNOT10, DDX18, PIK3C3, MCM8, AKAP5, MCM9, EMSY, LARS1,
CENPP, SLC25A13, DROSHA, CDYL, NCBP3, METTL25, HPS4, ZNF134, TIAM2, NUP155, CACUL1, CCDC150, NET1, TMEM33, MED17, HTT, CHD2, NAA35, RNF168, PWWP2A, CEP43, DDX55, POLD3, ATAD2B, NIPBL,
ZNF737, OFD1, ESCO1, ZNF236, USP7, ZRANB3, ZNF587, RP11-382A20.3, ZNF623, FBXO22, PHACTR4, LINC02210, CDKAL1, SCYL3, ZNF595, ZNF250, CHD6, SENP5, SPICE1, BCAS3, ZNF85, UBXN7, FIRRM, HELB, PCDHA4,
ATP6V0A2, CSTF1, WDFY2, PHF20, U2SURP, MTF2, SSBP2, ZNF35, ANGEL2, SLC25A21, MPLKIP, TTC17, VEZT, CTCF, GXYLT1, XRCC5, TOPBP1, ISG20L2, SLC60A2, MTPAP, CYB5R5, TUT4, KANSL1, EXOSC3, NUP153,
DFFA, GRK3, ZBED4, ZNF616, THRAP3, SRFBP1, MSH3, PDS5B, ASB3, DNAJC16, NUP160, ICE1, RBM23, RNF214, ZNF329, OTULIN, SKP2, BRD7, POGK, ZNF451, NUP205, ZNF644, CNOT9, RP11-449H3.3, PHF12,
AHCTF1, ZNF552, SERINC5, HNRNPA1P54, DICER1, ELF2, CWF19L2, SMC3, NCBP1, CPAP, FLVCR1, ZNF483, HEATR6, THOC5, ARFGEF1, ZNF462, ZIK1, EXOSC6, RBM28, MPHOSPH9, SET, WDR43, LRRC57, DHX8, TPP2,
SMYD4, MEIOC, TRMT10B, ANAPC1, OXNAD1, TTLL4, TMEM213, CWC22, KIR3DX1, TMEM39A, CEP95, TMED8, GIGYF2, KMT5B, TTI1, AGO3, GPBP1, GEMIN2, MTOR, CKAP5, USP6NL, BTBD7, NFYA, ZSCAN12, SRPK1,
TAMM41, ZNF660, RAPGEF6, BLTP3B, PRPF40A, CPSF6, PHLPP1, SENP2, EXOSC2, PARD6B, REPS1, SUV39H2, SNX5, NAA16, SP1, GDAP2, RFC5, ZNF43, GFOD2, ZPR1, ZNF614, MSL2, CEP350, SHMT1, SLX4IP,
POLA2, SHISA9, ZNF721, FANCD2, USP42, NUP98, ZNF234, HNRNPR, PAQR8, PRR14L, SMC6, PRRG4, CRKL, ITPRIPL1, SRSF12, BDP1, MDM4, TNKS, ALDH7A1, ARHGAP32, RANBP2, PRR3, ZNF527, NUP88, MBD5
